Organism: Homo sapiens
Source: miEAA, miRTarBase mature

microRNAs (4):
- hsa-miR-18a-3p
- hsa-miR-30a-5p
- hsa-miR-877-5p
- hsa-miR-30c-2-3p

microRNA set: AP3S1
